Organism: Homo sapiens
Source: Harmonizome
curated annotations of genes with biological processes

pyrimidine nucleobase transmembrane transport: SLC29A1, SLC29A2, SLC29A3
regulation of ATF6-mediated unfolded protein response: ATF6, ATF6B, HSPA5, WFS1
atrial cardiac muscle cell differentiation: NKX2-5, NKX2-6
positive regulation of phosphatidylcholine biosynthetic process: ACSL3
  Any process that activates or increases the frequency, rate or extent of phosphatidylcholine biosynthetic process. (Gene Ontology, GO_2001247)
negative regulation of blood vessel branching: CTNND1
establishment of protein localization to telomere: ACD, BRCA2, NABP2, POT1, TERT, ZNF827
positive regulation of CoA-transferase activity: AGTR1, AGXT, APOA1, APOA2, APOE, DBI
mitochondrial coenzyme A transmembrane transport: SLC25A16
negative regulation of mast cell chemotaxis: RIN3
regulation of gamma-delta T cell activation: NOD2, TCF7
  Any process that modulates the frequency, rate or extent of gamma-delta T cell activation. (Gene Ontology, GO_0046643)
retrograde trans-synaptic signaling by lipid: DAGLA
peptidyl-serine trans-autophosphorylation: ERN1
  The phosphorylation of a peptidyl-serine to form peptidyl-O-phospho-L-serine on an identical protein. For example, phosphorylation by the other kinase within a homodimer. (Gene Ontology, GO_1990579)
protein localization to T-tubule: ANK2
  A process in which a protein is transported to, or maintained in, the T-tubule. The T-tubule is an invagination of the plasma membrane of a muscle cell that extends inward from the cell surface around each myofibril. (Gene Ontology, GO_0036371)
bud outgrowth involved in lung branching: FGF10
  The process in which a region of the lung epithelium initiates an outgrowth. (Gene Ontology, GO_0060447)
regulation of phosphate transmembrane transport: CLDN3
  Any process that modulates the frequency, rate or extent of phosphate transmembrane transport. (Gene Ontology, GO_2000185)
very long-chain fatty acid beta-oxidation: ACOX1
vitamin D receptor signaling pathway: CYP24A1, LONP1, NCOA3, VDR
  The series of molecular signals generated as a consequence of a vitamin D receptor binding to one of its physiological ligands. (Gene Ontology, GO_0070561)
GDP-fucose transmembrane transport: SLC35C1
negative regulation of ubiquitin-specific protease activity: UBXN1
  Any process that stops, prevents, or reduces the frequency, rate or extent of ubiquitin-specific protease (deubiquitinase) activity. (Gene Ontology, GO_2000157)
positive regulation of post-translational protein modification: EGR1
negative regulation of organ growth: PTEN, WWC1, WWC2, WWC3
  Any process that stops, prevents, or reduces the frequency, rate or extent of growth of an organ of an organism. (Gene Ontology, GO_0046621)
positive regulation of mitochondrial membrane potential: BAD, MTLN, VCP
  Any process that activates or increases the frequency, rate or extent of establishment or extent of a mitochondrial membrane potential, the electric potential existing across any mitochondrial membrane arising from charges in the membrane itself and from the charges present in the media on either side of the membrane. (Gene Ontology, GO_0010918)
amylin receptor 2 signaling pathway: CALCA, CALCR, IAPP, RAMP2
pyruvate decarboxylation to acetyl-CoA: DLAT, LDHD, PDHA1, PDHA2, PDHB, PDHX
negative regulation of MDA-5 signaling pathway: C1QBP, DHX58, RIOK3, TKFC
  Any process that stops, prevents, or reduces the frequency, rate or extent of the series of molecular signals generated as a consequence of the cytoplasmic pattern recognition receptor (PRR) MDA-5 (also known as IFIH1) binding to viral RNA. (Gene Ontology, GO_0039534)
global gene silencing by mRNA cleavage: COLEC12, DICER1, TARBP2
regulation of phosphatidic acid biosynthetic process: NR1H4
negative regulation of lamellipodium assembly: ABI3, PLXNB3, SLC48A1, SLIT2
  Any process that decreases the rate, frequency or extent of the formation of a lamellipodium, a thin sheetlike extension of the surface of a migrating cell. (Gene Ontology, GO_0010593)
intracellular phosphate ion homeostasis: ENPP1, GCM2, SLC34A1, SLC34A2, SLC34A3, XPR1
regulation of lipophagy: ADRB2, SLC6A4, SPTLC1, SPTLC2

Collection: GO Biological Process Annotations 2025
